microRNA set: negative regulation of defense response to bacterium (GO:1900425)
Species: Homo sapiens
Database: miEAA, GO Annotations indirect mature

microRNAs (27):
- hsa-miR-1306-5p
- hsa-miR-18a-3p
- hsa-miR-29a-3p
- hsa-miR-29b-3p
- hsa-miR-29c-3p
- hsa-miR-3065-3p
- hsa-miR-342-3p
- hsa-miR-3665
- hsa-miR-3927-3p
- hsa-miR-4290
- hsa-miR-4451
- hsa-miR-4493
- hsa-miR-4667-3p
- hsa-miR-4685-5p
- hsa-miR-4772-3p
- hsa-miR-519a-3p
- hsa-miR-519b-3p
- hsa-miR-519c-3p
- hsa-miR-605-3p
- hsa-miR-6126
- hsa-miR-657
- hsa-miR-6800-3p
- hsa-miR-6823-5p
- hsa-miR-6831-5p
- hsa-miR-6837-5p
- hsa-miR-7113-5p
- hsa-miR-7854-3p
